# proton motive force-driven ATP synthesis

Organism: Xenopus laevis
Source: Gene Ontology annotations
Aspect: biological process
Evidence codes: IEA electronic annotation; ISS sequence or structural similarity

The chemical reactions and pathways resulting in the formation of ATP driven by transport of protons across a membrane to generate an electrochemical gradient (proton-motive force).

Genes annotated directly (1):
- atp5f1a.L (ATP synthase F1 subunit alpha L homeolog): acts upstream of or within, IEA; ISS

Genes annotated directly: acts upstream of or within, IEA (20):
- atp5f1d.L (ATP synthase F1 subunit delta L homeolog)
- atp5f1c.L (ATP synthase F1 subunit gamma L homeolog)
- atp5mc3.L (ATP synthase membrane subunit c locus 3 L homeolog)
- atp5f1c.S (ATP synthase F1 subunit gamma S homeolog)
- atp5pd.S (ATP synthase peripheral stalk subunit d S homeolog)
- atp5pb.L (ATP synthase peripheral stalk-membrane subunit b L homeolog)
- atp5mc3.S (ATP synthase membrane subunit c locus 3 S homeolog)
- atp5po.S (ATP synthase peripheral stalk subunit OSCP S homeolog)
- atp5f1b.S (ATP synthase F1 subunit beta S homeolog)
- atp5pb.S (ATP synthase peripheral stalk-membrane subunit b S homeolog)
- atp5f1a.S (ATP synthase F1 subunit alpha S homeolog)
- atp5pf.S (ATP synthase peripheral stalk subunit F6 S homeolog)
- atp5mc2.S (ATP synthase membrane subunit c locus 2 S homeolog)
- atp5pf.L (ATP synthase peripheral stalk subunit F6 L homeolog)
- atp5f1d.S (ATP synthase F1 subunit delta S homeolog)
- atp5mc2.L (ATP synthase membrane subunit c locus 2 L homeolog)
- atp5po.L (ATP synthase peripheral stalk subunit OSCP L homeolog)
- atp5pd.L (ATP synthase peripheral stalk subunit d L homeolog)
- atp5f1b.L (ATP synthase F1 subunit beta L homeolog)
- atp5mg.L (ATP synthase membrane subunit g L homeolog)

Identifier: GO:0015986
Parent terms: is a ATP biosynthetic process
